Organism: Homo sapiens
Source: Enrichr library PFOCR Pathways 2023
Set type: genes read from a pathway figure of a published paper
Resource: https://pfocr.wikipathways.org/

Genes (10):
FADD, EZH2, IGF1, HMGA2, FOXO1, PTEN, ING4, BID, RUNX2, BAX

Set: PMC5190133 F1
Study: PMC5190133
